response to UV-C
Drosophila melanogaster, Gene Ontology annotations

Any process that results in a change in state or activity of a cell or an organism (in terms of movement, secretion, enzyme production, gene expression, etc.) as a result of a UV-C radiation stimulus. UV-C radiation (UV-C light) spans the wavelengths 100 to 280 nm.

Identifier: GO:0010225
Synonyms: response to germicidal ultraviolet light stimulus; response to germicidal ultraviolet radiation stimulus; response to shortwave ultraviolet light stimulus; response to shortwave ultraviolet radiation stimulus; response to UV-C light stimulus; response to UV-C radiation stimulus
Parent terms: is a response to UV
Aspect: biological process
Evidence codes: IMP mutant phenotype

Genes annotated directly (1):
- alph (alphabet): involved in, IMP PMID:19064708
